interleukin-4 production
Mus musculus, miEAA, miRPathDB GO Biological process mature

microRNAs (6):
- mmu-miR-148a-3p
- mmu-miR-148b-3p
- mmu-miR-152-3p
- mmu-miR-1960
- mmu-miR-378a-3p
- mmu-miR-509-5p
